# CITED2

Organism: Homo sapiens
Source: miEAA, miRTarBase mature

microRNAs (30):
hsa-miR-885-3p, hsa-miR-493-5p, hsa-let-7a-2-3p, hsa-miR-4796-3p, hsa-miR-493-3p, hsa-miR-590-3p, hsa-miR-6864-5p, hsa-miR-548ap-3p, hsa-miR-526b-5p, hsa-miR-6126, hsa-miR-4742-3p, hsa-miR-6882-5p, hsa-miR-548az-5p, hsa-miR-578, hsa-let-7g-3p, hsa-miR-4635, hsa-miR-3148, hsa-miR-548ay-3p, hsa-miR-548t-3p, hsa-miR-489-3p, hsa-miR-335-5p, hsa-miR-103a-3p, hsa-miR-3121-3p, hsa-miR-548t-5p, hsa-miR-548at-3p,
hsa-miR-548aa, hsa-let-7c-3p, hsa-miR-182-5p, hsa-miR-548as-3p, hsa-miR-4470
